Organism: Mus musculus
Source: Gene Ontology annotations
Aspect: molecular function
Evidence codes: EXP inferred from experiment; IBA biological aspect of ancestor; IDA direct assay; IEA electronic annotation; IMP mutant phenotype

Genes annotated directly (2):
- Gdpd5: enables, EXP PMID:18667693; IDA PMID:18667693; IEA
- Gpcpd1: enables, IDA PMID:20576599; IMP PMID:20576599; IEA; IBA

GO term: glycerophosphocholine phosphodiesterase activity
Catalysis of the reaction: H2O + L-1-glycero-3-phosphocholine = glycerol-3-phosphate + choline.
Identifier: GO:0047389
Parent terms: is a phosphoric diester hydrolase activity
